# negative regulation of interleukin-1 production

Organism: Rattus norvegicus
Source: Gene Ontology annotations
Aspect: biological process
Evidence codes: IEA electronic annotation; IMP mutant phenotype; ISO sequence orthology; ISS sequence or structural similarity

Any process that stops, prevents, or reduces the frequency, rate, or extent of interleukin-1 production.

Genes annotated directly (6):
- Nr1h4 (nuclear receptor subfamily 1, group H, member 4): involved in, ISO
- Hdac3 (histone deacetylase 3): involved in, IMP PMID:22772764
- Pml (PML nuclear body scaffold): involved in, IEA; ISO
- Nlrp12 (NLR family, pyrin domain containing 12): involved in, ISO
- Ceacam1 (CEA cell adhesion molecule 1): involved in, ISS; ISO
- Gas6 (growth arrest specific 6): involved in, ISS; IEA; ISO

Further genes annotated to more specific terms (50):
Acp5, Apoa1, Aqp4, Arrb2, Cd33, Chrna7, Cptp, Cx3cl1, Cx3cr1, Elf4, Errfi1, Ffar1, Ffar4, Gdnf, Ghrl, Ghsr, Git1, Gltpd2, Gstp1, H19, Igf1, Il1r2, Lilrb4, Mefv, Mir101-2,
Mir101a, Mir132, Mir140, Mir142, Mir181a-1, Mir181a2, Mir181c, Mir181d, Mir204, Mir223, Mir27b, Mir488, Mir708, Mir877, Mir98, Nlrc3, Nlrp3, Ptger2, Ptger4, Rad21, Serpinb1a, Serpinb1b, Tnfaip3, Trem2, Zc3h12a

Identifier: GO:0032692
Synonyms: down regulation of interleukin-1 production; down-regulation of interleukin-1 production; downregulation of interleukin-1 production; negative regulation of IL-1 production
Parent terms: is a negative regulation of cytokine production; is a regulation of interleukin-1 production
Regulates: negatively regulates interleukin-1 production
Child terms with annotated genes: negative regulation of interleukin-1 alpha production (8); negative regulation of interleukin-1 beta production (45)
